# Oxymorphone HCl

Organism: Homo sapiens
Source: DSigDB
Evidence: approved drug, PubChem bioassay activity

Targets (3):
- OPRD1 (opioid receptor delta 1)
- OPRK1 (opioid receptor kappa 1)
- OPRM1 (opioid receptor mu 1)
